# endocytic iron import into cell

Organism: Homo sapiens
Source: Gene Ontology annotations
Aspect: biological process
Evidence codes: IBA biological aspect of ancestor; IGI genetic interaction

Uptake of iron into a cell via binding to an extracellular receptor, which is internalized by endocytosis.

Genes annotated directly (2):
- TFR2 (transferrin receptor 2): involved in, IGI with TF (has start location extracellular region; has end location cytosol) PMID:18353247; IGI with TF, UniProtKB:Q07891 (has start location extracellular region; has end location endosome) PMID:18353247; IBA
- TFRC (transferrin receptor): involved in, IBA

Identifier: GO:0140298
Synonyms: iron import into cell by endocytosis
Parent terms: is a receptor-mediated endocytosis; is a iron import into cell
